Organism: Homo sapiens
Source: RegNetwork

Targets (14):
- ERCC3 (ERCC excision repair 3, TFIIH core complex helicase subunit)
- GTF2A1 (general transcription factor IIA subunit 1)
- GTF2A2 (general transcription factor IIA subunit 2)
- GTF2B (general transcription factor IIB)
- GTF2E2 (general transcription factor IIE subunit 2)
- GTF2F2 (general transcription factor IIF subunit 2)
- GTF2H1 (general transcription factor IIH subunit 1)
- GTF2H4 (general transcription factor IIH subunit 4)
- SND1 (staphylococcal nuclease and tudor domain containing 1)
- TAF6 (TATA-box binding protein associated factor 6)
- TBP (TATA-box binding protein)
- TCEA1 (transcription elongation factor A1)
- TLE5 (TLE family member 5, transcriptional modulator)
- TRIM24 (tripartite motif containing 24)

Regulator: GTF2E1 (general transcription factor IIE subunit 1)
